# PMC4219345-1471-2121-14-52-S3.xlsx-BORIS hNP1-Gene Symbol CTCFL

Organism: Homo sapiens
Source: Enrichr library Rummagene transcription factors
Set type: gene sets mined from supplementary tables of open-access papers
Resource: https://rummagene.com/

Genes (760):
SMARCA2, GAPVD1, SART3, CRTAP, TNPO3, PNMA8A, TRAPPC9, PI4KB, RABGGTA, CR1, PSAP, TLE1, TNXB, ECHDC2, TAF1L, HIF1AN, HIPK2, ORAI2, DSPP, IGDCC3, PARD3, EXOC2, PIK3R3, ZNF319, RBM6,
CHMP1A, ARHGAP32, GHDC, NCLN, LYSMD1, TLE3, TERF2, LETM1, RAPGEF2, HERC4, NTN5, LARP1, CLCN4, TPCN1, RPS11, PER1, KRT222, HIVEP2, HSPA9, EIF4G3, AP3D1, ELOA, GPR161, RERG, ZFHX2,
ZNF423, DIP2B, GLDC, AP1G1, SHANK2, ZNF182, OR2L2, MAFF, FEZ2, MAP1B, XAB2, TUBB3, DDX54, ZBTB21, SPTAN1, TRAPPC12, CYP4V2, SNTB1, SIGLEC1, HGH1, PLPP3, TNXA, TMEM144, TBC1D16, NCKAP5L,
CD2BP2, VPS18, VPS33B, FRY, DDX18, SNX29P2, NECTIN2, ARMC3, KANSL1, MED17, CRNKL1, SMARCA4, BMPR1B, MEAK7, INTS6, BRD2, CLEC7A, ZNF324B, BRD4, SART1, CBL, NALF2, ERBB2, SF3B3, MBD6,
UBE2Z, SLX4, CD99L2, PCYOX1, SPIDR, GFM1, LUZP1, EFTUD2, GPR107, USP42, IL20RA, ERLIN2, MED13L, POLDIP3, GRK6, SHANK3, BACE1, JRK, EHD1, USH1G, JAG1, EGR1, CEP41, TTC23, PIGR,
UBR1, NACC1, PPIP5K1, SH3BP5, ZNF691, MED25, SLC66A1, ZMYND8, SLC12A3, APMAP, SQLE, USP31, DNAJC11, DOCK6, IGF1R, RAB3GAP2, CEBPA, ZNF670, OGA, VIP, SCFD2, PSD3, XRCC3, CEP68, ZNF878,
NUDCD3, ZNF668, GOSR1, SERBP1, ATOSB, TFCP2, KIF3B, OGFR, CAMKK2, VCPIP1, CDRT4, ELP3, ZNF707, TYW2, OR2L8, RAB3GAP1, FLNA, GLG1, NIBAN3, MBD3, TACC2, PHKA2, GRINA, ZBTB20, PDCD11,
TNKS, EIF2AK1, FKBP15, DEXI, HIP1, CDH8, BTBD7, TBL1Y, ADH4, NUP133, CHMP7, ZNF148, AP1B1, AP2A2, MAP2, MCM3AP, SLC1A4, DIPK1C, CD28, ERC2, GPR35, CYTH3, ADORA2A, GSK3A, UBTF,
SLC6A8, ZNF169, F7, SNRNP200, PCDH11Y, USP11, RALGAPA1, ZNF18, EXOC7, DCAF5, MAVS, RFX1, USP40, PSME4, USP24, CASP12, NFYA, EXTL3, FOXP4, HSPG2, IRF2BP2, RMDN3, NOCT, NUP214, CMTM8,
CANT1, CYGB, STC2, ZNF484, PIP4K2B, SIGLECL1, FAF2, AFG3L2, CYFIP2, CENPT, POU3F2, DYRK3, QSOX1, PPP1R21, DNAJC27, PPIL2, MEGF8, NAP1L2, PLCL2, LAMP5, PLCD4, DYNC1H1, COPA, HNRNPA1L3, ABHD2,
TSPYL1, CYB5D1, USP47, ZNF324, CACNA1D, VSTM4, MINDY1, CTDP1, ECPAS, NIPBL, TAB3, RAB11FIP2, ANKRD17, PTPA, GIPC1, ATP1A4, UBALD1, DHX8, BAZ2A, CLIP2, MXD1, DNAAF19, CD44, FLCN, SEMA4F,
MTF2, ARHGDIA, POLR3A, SH3RF1, EMC1, CHRNG, LONRF2, YY1AP1, TRIM39, ZNF48, NBEA, TAS1R1, TRAPPC2L, RASSF7, MAGED1, TADA3, ZNF709, OR2L5, DIP2C, TECTA, CEBPZ, FAM78A, TMEM250, NOP9, CNTFR,
FZR1, DNAJC16, ARX, TELO2, TCL1A, INSR, ZNF420, LRPPRC, CDC14B, PNMA1, WDR48, MGA, NR6A1, MED26, PPP1R12A, EGR4, PHF14, SUPT6H, TRIM44, PJA1, RIMBP2, BEND3, HNRNPD, KMT2C, SNX19,
TKFC, UTP25, BIRC6, DCTN5, TMBIM1, INTS5, TECPR2, GOPC, EP400, MPRIP, TSLIG3B, CHST11, POLR3H, ZGPAT, RBM12B, MAP1A, TTC38, DDX1, MIEF1, GNS, NR4A3, SF3A2, ATF6, TRAFD1, ZNF606,
CHST3, IL15, MED23, UBE3B, ACOT11, SLAIN2, CELF1, ZNF574, ZNF696, IFT140, USP9X, RAP1GAP2, NCDN, METTL16, ESPN, PDPR, CPLANE1, ATF7, RABGAP1L, MMS19, ZBTB43, WIZ, CDC14C, CLN8, NF1,
POLRMT, KBTBD7, GAB2, LRRC28, LANCL2, NELFB, ESR2, CABIN1, ENTPD4, B3GAT3, EPN1, NUDT18, HDAC4, RBM10, ARRDC4, NMT1, UBE2Q1, ZNRF1, NAV2, CXXC5, ZNF579, IPO13, BMS1, TRAPPC11, PHKB,
DOLPP1, ELP1, RNASET2, TMEM225, FARS2, CBLB, SCAMP4, ZNF438, PCLO, LTN1, ATP5F1A, VTI1A, FARP2, HOXA10, ZBTB7A, CNTNAP5, MAP1S, MVB12B, RERE, TCP1, EZH1, LRP10, STXBP1, GATB, ALDH5A1,
RNF19B, MARCKS, NUCB1, TSPYL6, CSDE1, VGLL4, ERCC6, HNRNPA1L2, NOTCH4, DDX17, SPTBN2, UBOX5, TMTC2, AP2A1, NSFL1C, NRDC, MAD1L1, DALRD3, USP36, TFIP11, RGS12, SNCG, EPB41, ENTREP3, CEP164,
FBXO42, CR1L, EDEM3, KYAT3, PPP1R3B, NR2E1, PDHX, ALMS1, OGDH, LRP2, FAAP100, ATG2B, FOXO3, LNPEP, INTS9, IRGQ, VAMP2, MEPCE, WDR91, ZNF333, NOX1, FOCAD, WDR7, RRAGC, CTXN1,
YEATS2, CNOT3, ANKRD52, ADGRL3, ARMH3, BOP1, SPRR4, LRBA, BTBD2, SAMD1, HUWE1, LSG1, MOB3C, PHLDB2, AQR, EIF4A2, SETX, TYW1B, TBCD, PTGR3, ZRANB1, FBXO31, TATDN2, MAPK8IP3, XYLT2,
PTPRG, GAK, CCNY, TMEM115, SLC38A10, CDIP1, DRAXIN, FOXA2, TOGARAM1, GOLGA3, CNNM3, VPS53, RABGAP1, SON, RTL6, MYH11, SKI, HNRNPA1, CIC, PRPF8, POR, AGPAT3, ACADSB, VANGL1, ZKSCAN2,
GTF3C1, DCAF7, MB21D2, TNRC6B, ABHD4, GORASP1, TRIB1, BRF1, IKZF1, ALK, SCAP, DOCK10, MUC1, VPS39, DHX34, RBM42, MACF1, MIDEAS, WDR35, MAP4, ALDH4A1, SIGLEC24P, DCP1A, EYA1, PTPRF,
PPP1R15A, TBC1D32, ACSM5, ASXL3, VAC14, ZNF451, TRIP12, GPAT4, ATM, PREPL, TBC1D5, ZNF771, TNPO1, GMEB2, MYBBP1A, CRIM1, EDC3, PLEKHG3, UNKL, GIGYF2, KIAA1549L, DDX24, DCTN1, RIMS2, TXNIP,
SIRT3, TMCO4, CYP17A1, AAK1, THADA, DNMT3A, ADAMTSL4, NUBPL, PPP1R26, CPS1, ALKBH8, KBTBD8, DENND2B, GBF1, RNF20, REEP5, TOMM70, SLC2A5, KDM4B, POLR2A, ARHGAP35, TUBGCP4, SOBP, ATP9B, URB1,
ZNF697, PCDHGB6, TAF9B, PPM1F, PNPLA6, SYNJ2, TTC4, USP5, PPIL6, GTF3C3, SP1, TTBK2, FAT3, KDM3A, UBA1, DNAJC5, IRF2BP1, KATNIP, FYB2, TSPAN18, SARM1, WDR27, SPECC1L, NUFIP1, KIAA0319L,
CEP350, STRBP, TEAD1, AKAP13, ZBTB5, GNPTAB, PLEKHB2, NGFR, USP4, MSTO1, HINT3, SCRN1, ARHGEF15, GIT2, AP1S3, CLASP2, CTSB, SPTBN1, FAM222B, CHD8, AKT2, B3GALT6, PRPF18, EPB41L1, CANX,
SPART, TOB2, CD6, SPRN, PTPRK, EPHB1, YIPF2, SNX29, ZNF592, SOX4, KCTD2, CTBP2, FLNB, TSPAN5, DICER1, SLC45A4, MCL1, UBE4B, GRIK1, DGKZ, TOMM40L, MNT, CHD7, CHRM3, MIER2,
MANBA, CDR2L, PRKCSH, FGF6, GFOD1, ATP6V0D2, HIC2, OR2L3, RNF40, TTF1, ZER1, PARS2, CES2, ZNF180, FCGR2A, TBL1X, CPD, ANKFY1, ZNF136, ZNF791, MELTF, ADIG, PEX6, TTC8, TRIM32,
FUS, PTGS1, SAFB, ATR, DDX46, TRPC1, ELAVL3, PRR14L, MOB3A, WDR6, NISCH, LRP8, GAB4, PHIP, POU3F1, MAGED2, GLI2, ZC3H3, ZNF268, TULP4, CTNNA1, NOX3, DSTYK, TMEM106A, PCDH11X,
ZNF124, KDM2A, BBIP1, SUV39H1, ZNF263, B3GNT7, TOLLIP, DUS2, PNMA8B, SCUBE3, TRIM27, CDH2, GPLD1, ZNF282, CYP11A1, SFXN5, GON4L, SLC34A1, SEC16A, HMGXB3, ARHGAP5, TYW1, NNMT, ARL9, SHROOM2,
SOD2, DDAH2, PRKCA, TAF1, ZNF804A, PTCD1, RO60, LIMD2, MFAP5, CFAP184

Study: PMC4219345
